Organism: Homo sapiens
Source: Harmonizome dataset Pathway Commons Protein-Protein Interactions
Set type: interacting protein
Association: protein-protein associations from low-throughput or high-throughput protein-protein interaction data
Measurement: association by data aggregation

Genes (4):
RBP2, NOS2, TERF2IP, ACACA

Gene list: AKR1B10
aldo-keto reductase family 1, member B10 (aldose reductase). This gene encodes a member of the aldo/keto reductase superfamily, which consists of more than 40 known enzymes and proteins. This member can efficiently reduce aliphatic and aromatic aldehydes, and it is less active on hexoses. It is highly expressed in adrenal gland, small intestine, and colon, and may play an important role in liver carcinogenesis. [provided by RefSeq, Jul 2008] (NCBI Entrez Gene Database, 57016)
Link: http://www.ncbi.nlm.nih.gov/gene/57016
